Cell type: Pericyte, Retina
Species: Mus musculus
Database: CellMarker 2.0
Cell Ontology: CL:0000669
Papers: Scalable analysis of cell-type composition from single-cell transcriptomics using deep recurrent learning. Nature methods 2019 (PMID 30886411) | Reactive microglia and IL1β/IL-1R1-signaling mediate neuroprotection in excitotoxin-damaged mouse retina. Journal of neuroinflammation 2019 (PMID 31170999) | Clarin-1 expression in adult mouse and human retina highlights a role of Müller glia in Usher syndrome. The Journal of pathology 2019 (PMID 31625146)
Tissue: Retina
Condition: normal

Marker genes (3):
- Kcnj8 (potassium inwardly-rectifying channel, subfamily J, member 8): experiment (PMID 30886411)
- Acta2 (actin alpha 2, smooth muscle, aorta): experiment (PMID 31170999, 31625146)
- Tagln (transgelin): experiment (PMID 31170999, 31625146)
